transcription regulator inhibitor activity (GO:0140416)
Homo sapiens, miEAA, GO Annotations indirect mature

microRNAs (487):
hsa-let-7c-3p, hsa-let-7c-5p, hsa-let-7e-5p, hsa-miR-1-3p, hsa-miR-100-5p, hsa-miR-101-5p, hsa-miR-103a-3p, hsa-miR-106b-5p, hsa-miR-10a-5p, hsa-miR-10b-5p, hsa-miR-1179, hsa-miR-1199-5p, hsa-miR-1200, hsa-miR-1207-5p, hsa-miR-122-5p, hsa-miR-1227-3p, hsa-miR-1229-5p, hsa-miR-1238-3p, hsa-miR-124-3p, hsa-miR-1244, hsa-miR-1247-3p, hsa-miR-1252-3p, hsa-miR-1264, hsa-miR-1273h-5p, hsa-miR-1285-3p,
hsa-miR-1285-5p, hsa-miR-1288-5p, hsa-miR-1295b-3p, hsa-miR-1297, hsa-miR-1305, hsa-miR-134-5p, hsa-miR-1343-5p, hsa-miR-135a-3p, hsa-miR-141-3p, hsa-miR-144-5p, hsa-miR-145-5p, hsa-miR-146a-5p, hsa-miR-1470, hsa-miR-148a-5p, hsa-miR-149-3p, hsa-miR-155-5p, hsa-miR-15a-5p, hsa-miR-15b-5p, hsa-miR-16-5p, hsa-miR-17-5p, hsa-miR-181a-2-3p, hsa-miR-181a-5p, hsa-miR-181b-5p, hsa-miR-181c-5p, hsa-miR-181d-5p,
hsa-miR-1827, hsa-miR-183-3p, hsa-miR-183-5p, hsa-miR-185-5p, hsa-miR-186-5p, hsa-miR-18a-5p, hsa-miR-18b-5p, hsa-miR-1908-5p, hsa-miR-190a-3p, hsa-miR-1910-3p, hsa-miR-192-5p, hsa-miR-193b-3p, hsa-miR-193b-5p, hsa-miR-195-5p, hsa-miR-196a-3p, hsa-miR-197-5p, hsa-miR-199a-3p, hsa-miR-199b-3p, hsa-miR-19b-3p, hsa-miR-200a-3p, hsa-miR-203a-3p, hsa-miR-204-5p, hsa-miR-205-3p, hsa-miR-208a-5p, hsa-miR-208b-5p,
hsa-miR-20a-5p, hsa-miR-20b-3p, hsa-miR-20b-5p, hsa-miR-21-5p, hsa-miR-210-3p, hsa-miR-211-5p, hsa-miR-2113, hsa-miR-2114-3p, hsa-miR-2114-5p, hsa-miR-215-5p, hsa-miR-216a-5p, hsa-miR-217-5p, hsa-miR-218-5p, hsa-miR-219b-3p, hsa-miR-222-3p, hsa-miR-222-5p, hsa-miR-223-5p, hsa-miR-24-3p, hsa-miR-25-3p, hsa-miR-2682-5p, hsa-miR-26a-5p, hsa-miR-26b-5p, hsa-miR-27a-3p, hsa-miR-27b-3p, hsa-miR-298,
hsa-miR-29a-3p, hsa-miR-29b-3p, hsa-miR-29c-3p, hsa-miR-302f, hsa-miR-3064-5p, hsa-miR-30a-5p, hsa-miR-30b-3p, hsa-miR-30c-1-3p, hsa-miR-30c-2-3p, hsa-miR-3118, hsa-miR-3122, hsa-miR-3123, hsa-miR-3124-3p, hsa-miR-3127-3p, hsa-miR-3129-5p, hsa-miR-3132, hsa-miR-3135b, hsa-miR-3150a-3p, hsa-miR-3151-5p, hsa-miR-3158-5p, hsa-miR-3161, hsa-miR-3163, hsa-miR-3164, hsa-miR-3170, hsa-miR-3175,
hsa-miR-3178, hsa-miR-3187-5p, hsa-miR-3188, hsa-miR-32-5p, hsa-miR-3202, hsa-miR-320a-3p, hsa-miR-320b, hsa-miR-320c, hsa-miR-320d, hsa-miR-324-3p, hsa-miR-331-3p, hsa-miR-335-3p, hsa-miR-335-5p, hsa-miR-338-3p, hsa-miR-33a-3p, hsa-miR-340-5p, hsa-miR-342-3p, hsa-miR-34a-5p, hsa-miR-34b-5p, hsa-miR-34c-3p, hsa-miR-3606-3p, hsa-miR-3612, hsa-miR-3613-3p, hsa-miR-3614-5p, hsa-miR-3616-5p,
hsa-miR-3617-5p, hsa-miR-3622a-3p, hsa-miR-3622b-3p, hsa-miR-3646, hsa-miR-3652, hsa-miR-3663-3p, hsa-miR-3664-3p, hsa-miR-3667-3p, hsa-miR-3679-3p, hsa-miR-3689a-3p, hsa-miR-3689b-3p, hsa-miR-3689c, hsa-miR-3689d, hsa-miR-371a-5p, hsa-miR-371b-5p, hsa-miR-372-5p, hsa-miR-373-5p, hsa-miR-374b-3p, hsa-miR-376a-3p, hsa-miR-378a-3p, hsa-miR-378b, hsa-miR-381-3p, hsa-miR-383-3p, hsa-miR-3913-5p, hsa-miR-3925-3p,
hsa-miR-3929, hsa-miR-3973, hsa-miR-421, hsa-miR-424-5p, hsa-miR-4252, hsa-miR-4262, hsa-miR-4265, hsa-miR-4267, hsa-miR-4270, hsa-miR-4277, hsa-miR-4284, hsa-miR-4287, hsa-miR-4293, hsa-miR-4296, hsa-miR-4310, hsa-miR-4311, hsa-miR-4318, hsa-miR-432-5p, hsa-miR-4322, hsa-miR-4324, hsa-miR-4327, hsa-miR-4329, hsa-miR-4418, hsa-miR-4423-3p, hsa-miR-4424,
hsa-miR-4429, hsa-miR-4430, hsa-miR-4433a-3p, hsa-miR-4437, hsa-miR-4441, hsa-miR-4446-5p, hsa-miR-4447, hsa-miR-4452, hsa-miR-4465, hsa-miR-4469, hsa-miR-4472, hsa-miR-4474-3p, hsa-miR-4474-5p, hsa-miR-4476, hsa-miR-4478, hsa-miR-4485-5p, hsa-miR-4486, hsa-miR-449a, hsa-miR-449c-5p, hsa-miR-4501, hsa-miR-4505, hsa-miR-4508, hsa-miR-450a-1-3p, hsa-miR-4514, hsa-miR-4519,
hsa-miR-452-5p, hsa-miR-4524a-3p, hsa-miR-4524a-5p, hsa-miR-4524b-5p, hsa-miR-4537, hsa-miR-455-3p, hsa-miR-455-5p, hsa-miR-4645-3p, hsa-miR-4649-3p, hsa-miR-4666a-5p, hsa-miR-4667-3p, hsa-miR-4668-5p, hsa-miR-4672, hsa-miR-4674, hsa-miR-4682, hsa-miR-4683, hsa-miR-4685-3p, hsa-miR-4687-3p, hsa-miR-4691-5p, hsa-miR-4692, hsa-miR-4695-3p, hsa-miR-4695-5p, hsa-miR-4704-5p, hsa-miR-4709-3p, hsa-miR-4712-5p,
hsa-miR-4722-5p, hsa-miR-4728-5p, hsa-miR-4731-5p, hsa-miR-4733-3p, hsa-miR-4735-3p, hsa-miR-4738-3p, hsa-miR-4751, hsa-miR-4755-5p, hsa-miR-4756-3p, hsa-miR-4761-3p, hsa-miR-4762-5p, hsa-miR-4763-3p, hsa-miR-4767, hsa-miR-4768-3p, hsa-miR-4772-3p, hsa-miR-4773, hsa-miR-4775, hsa-miR-4789-5p, hsa-miR-4790-3p, hsa-miR-4795-5p, hsa-miR-485-5p, hsa-miR-486-5p, hsa-miR-491-5p, hsa-miR-496, hsa-miR-497-5p,
hsa-miR-5002-5p, hsa-miR-5006-3p, hsa-miR-5010-3p, hsa-miR-5011-5p, hsa-miR-503-5p, hsa-miR-504-3p, hsa-miR-505-3p, hsa-miR-5088-3p, hsa-miR-509-3-5p, hsa-miR-509-5p, hsa-miR-510-5p, hsa-miR-512-5p, hsa-miR-513a-3p, hsa-miR-513a-5p, hsa-miR-513c-3p, hsa-miR-5189-5p, hsa-miR-5190, hsa-miR-5195-3p, hsa-miR-519d-3p, hsa-miR-520g-3p, hsa-miR-520h, hsa-miR-526b-5p, hsa-miR-532-5p, hsa-miR-544a, hsa-miR-544b,
hsa-miR-545-3p, hsa-miR-548a-3p, hsa-miR-548aa, hsa-miR-548ac, hsa-miR-548ae-3p, hsa-miR-548ah-3p, hsa-miR-548aj-3p, hsa-miR-548am-3p, hsa-miR-548ao-5p, hsa-miR-548ap-3p, hsa-miR-548aq-3p, hsa-miR-548ar-3p, hsa-miR-548as-3p, hsa-miR-548at-3p, hsa-miR-548ax, hsa-miR-548ay-3p, hsa-miR-548az-3p, hsa-miR-548az-5p, hsa-miR-548bb-3p, hsa-miR-548c-3p, hsa-miR-548d-3p, hsa-miR-548e-3p, hsa-miR-548f-3p, hsa-miR-548g-3p, hsa-miR-548h-3p,
hsa-miR-548j-3p, hsa-miR-548n, hsa-miR-548t-3p, hsa-miR-548t-5p, hsa-miR-548x-3p, hsa-miR-548z, hsa-miR-5582-3p, hsa-miR-5586-5p, hsa-miR-5588-3p, hsa-miR-561-3p, hsa-miR-562, hsa-miR-5681a, hsa-miR-5690, hsa-miR-5692a, hsa-miR-5693, hsa-miR-5697, hsa-miR-5698, hsa-miR-573, hsa-miR-5787, hsa-miR-581, hsa-miR-584-3p, hsa-miR-590-3p, hsa-miR-590-5p, hsa-miR-591, hsa-miR-595,
hsa-miR-603, hsa-miR-6081, hsa-miR-6082, hsa-miR-6089, hsa-miR-612, hsa-miR-6132, hsa-miR-6134, hsa-miR-615-3p, hsa-miR-616-5p, hsa-miR-623, hsa-miR-624-3p, hsa-miR-627-3p, hsa-miR-633, hsa-miR-634, hsa-miR-641, hsa-miR-644a, hsa-miR-646, hsa-miR-647, hsa-miR-6499-3p, hsa-miR-6499-5p, hsa-miR-650, hsa-miR-6500-3p, hsa-miR-6502-3p, hsa-miR-6504-3p, hsa-miR-6504-5p,
hsa-miR-6511a-5p, hsa-miR-6512-3p, hsa-miR-6513-3p, hsa-miR-6513-5p, hsa-miR-6516-5p, hsa-miR-656-3p, hsa-miR-661, hsa-miR-663a, hsa-miR-663b, hsa-miR-665, hsa-miR-670-3p, hsa-miR-6720-3p, hsa-miR-6720-5p, hsa-miR-6721-5p, hsa-miR-6731-5p, hsa-miR-6732-3p, hsa-miR-6734-3p, hsa-miR-6735-3p, hsa-miR-6742-5p, hsa-miR-6746-5p, hsa-miR-6749-3p, hsa-miR-6751-3p, hsa-miR-6753-5p, hsa-miR-6754-5p, hsa-miR-6756-3p,
hsa-miR-6756-5p, hsa-miR-6759-5p, hsa-miR-6760-5p, hsa-miR-6763-5p, hsa-miR-6766-5p, hsa-miR-6768-5p, hsa-miR-6769a-5p, hsa-miR-6769b-5p, hsa-miR-6771-5p, hsa-miR-6779-5p, hsa-miR-6780a-3p, hsa-miR-6780a-5p, hsa-miR-6785-5p, hsa-miR-6787-5p, hsa-miR-6788-5p, hsa-miR-6790-3p, hsa-miR-6792-3p, hsa-miR-6796-5p, hsa-miR-6799-5p, hsa-miR-6802-5p, hsa-miR-6807-5p, hsa-miR-6808-5p, hsa-miR-6814-5p, hsa-miR-6815-5p, hsa-miR-6817-3p,
hsa-miR-6820-3p, hsa-miR-6821-3p, hsa-miR-6823-3p, hsa-miR-6825-5p, hsa-miR-6826-3p, hsa-miR-6830-5p, hsa-miR-6832-3p, hsa-miR-6836-5p, hsa-miR-6838-5p, hsa-miR-6842-3p, hsa-miR-6851-5p, hsa-miR-6854-5p, hsa-miR-6855-5p, hsa-miR-6856-5p, hsa-miR-6860, hsa-miR-6865-5p, hsa-miR-6873-3p, hsa-miR-6876-5p, hsa-miR-6881-3p, hsa-miR-6883-3p, hsa-miR-6883-5p, hsa-miR-6884-5p, hsa-miR-6888-5p, hsa-miR-6890-3p, hsa-miR-6893-5p,
hsa-miR-7-5p, hsa-miR-7106-5p, hsa-miR-7108-5p, hsa-miR-7110-3p, hsa-miR-7111-3p, hsa-miR-7113-5p, hsa-miR-7151-5p, hsa-miR-7155-5p, hsa-miR-7157-5p, hsa-miR-7159-5p, hsa-miR-7160-5p, hsa-miR-7515, hsa-miR-766-3p, hsa-miR-766-5p, hsa-miR-769-5p, hsa-miR-770-5p, hsa-miR-7845-5p, hsa-miR-7849-3p, hsa-miR-7855-5p, hsa-miR-7974, hsa-miR-7977, hsa-miR-8057, hsa-miR-8066, hsa-miR-8085, hsa-miR-887-5p,
hsa-miR-9-3p, hsa-miR-9-5p, hsa-miR-92a-3p, hsa-miR-92b-3p, hsa-miR-93-3p, hsa-miR-93-5p, hsa-miR-936, hsa-miR-939-3p, hsa-miR-939-5p, hsa-miR-940, hsa-miR-96-5p, hsa-miR-98-5p
